Organism: Homo sapiens
Source: Harmonizome dataset HMDB Metabolites of Enzymes
Set type: metabolite
Association: protein-metabolite associations by manual literature curation
Measurement: association by literature curation

Genes (34):
- APOA1 (apolipoprotein A1)
- APOA4 (apolipoprotein A4)
- APOA5 (apolipoprotein A5)
- APOB (apolipoprotein B)
- APOC3 (apolipoprotein C3)
- APOE (apolipoprotein E)
- CD36 (CD36 molecule (CD36 blood group))
- CEL (carboxyl ester lipase)
- CES1 (carboxylesterase 1)
- CETP (cholesteryl ester transfer protein)
- CPT1A (carnitine palmitoyltransferase 1A)
- CPT1B (carnitine palmitoyltransferase 1B)
- CPT2 (carnitine palmitoyltransferase 2)
- DGAT1 (diacylglycerol O-acyltransferase 1)
- DGAT2 (diacylglycerol O-acyltransferase 2)
- LIPA (lipase A, lysosomal acid type)
- LIPC (lipase C, hepatic type)
- LIPE (lipase E, hormone sensitive type)
- LIPF (lipase F, gastric type)
- LIPG (lipase G, endothelial type)
- LPL (lipoprotein lipase)
- MGLL (monoglyceride lipase)
- MOGAT1 (monoacylglycerol O-acyltransferase 1)
- MOGAT2 (monoacylglycerol O-acyltransferase 2)
- MOGAT3 (monoacylglycerol O-acyltransferase 3)
- MTTP (microsomal triglyceride transfer protein)
- P4HB (prolyl 4-hydroxylase subunit beta)
- PLB1 (phospholipase B1)
- PNLIP (pancreatic lipase)
- PNLIPRP1 (pancreatic lipase related protein 1)
- PNLIPRP2 (pancreatic lipase related protein 2 (gene/pseudogene))
- PNPLA3 (patatin like domain 3, 1-acylglycerol-3-phosphate O-acyltransferase)
- PNPLA4 (patatin like domain 4, phospholipase and triacylglycerol lipase)
- SLC27A1 (solute carrier family 27 member 1)

Gene set: TG(20:2n6/22:5(7Z,10Z,13Z,16Z,19Z)/20:4(8Z,11Z,14Z,17Z))
Link: http://www.hmdb.ca/metabolites/HMDB53623
